Organism: Rattus norvegicus
Source: Rat Genome Database Pathway Ontology annotations
Evidence codes: ISO sequence orthology

Genes annotated directly (2):
- Vps35 (VPS35 retromer complex component): ISO PMID:25619244; ISO PMID:25701813
- Dnajc13 (DnaJ heat shock protein family (Hsp40) member C13): ISO PMID:25701813

Pathway: altered retromer-mediated pathway
Alterations in retromer-mediated pathway can affect both the sorting and the export pathways subsequent to sorting. Defects in retromer function have been linked to human conditions such as the neurodegenerative Alzheimer's and Parkinson's diseases.
Identifier: PW:0002431
Parent terms: is a altered endosome export pathway; is a retromer-mediated pathway
